Relations of Homo sapiens UQCRC2 in curated interaction databases, through Pathway Commons

UQCRC2 interacts with AAR2 (BioGRID) [PMID 28515276]; ACADM (BioGRID) [PMID 26344197]; ACAP1 (IntAct) [PMID 32814053]; ACE2 (BioGRID) [PMID 34709727, 36057605]; ACTB (BioGRID) [PMID 31536960]; ADRB2 (BioGRID) [PMID 23798571]; AFG3L2 (BioGRID) [PMID 26344197]; AGPS (BioGRID) [PMID 31536960]; AIFM1 (IntAct/BioGRID) [PMID 29568061]; AIMP2 (BioGRID) [PMID 35546148]; AKTIP (BioGRID) [PMID 27512140]; ALDH1B1 (BioGRID) [PMID 26344197]; ALDH2 (BioGRID) [PMID 26344197]; ANK3 (BioGRID) [PMID 34079125]; ANKRD34C (BioGRID) [PMID 31536960]; APBB1 (IntAct) [PMID 24284412]; APOE (BioGRID) [PMID 31536960]; APP (BioGRID) [PMID 31536960]; ARF6 (IntAct/BioGRID) [PMID 17353931, 34079125]; ARMCX3 (BioGRID) [PMID 31536960]; ASPH (BioGRID) [PMID 31536960]; ASXL1 (BioGRID) [PMID 32683582]; ASXL2 (BioGRID) [PMID 36180891]; ATAD3A (BioGRID) [PMID 26344197]; ATF2 (IntAct/BioGRID) [PMID 22304920].
UQCRC2 interacts with ATP1A1 (BioGRID) [PMID 26344197, 35681168]; ATP2A2 (BioGRID) [PMID 31536960]; ATP5F1A (BioGRID) [PMID 26344197, 31536960]; ATP5F1B (BioGRID) [PMID 22939629, 26344197, 31536960]; ATP5F1C (BioGRID) [PMID 26344197, 31536960]; ATP5PF (BioGRID) [PMID 22939629]; ATP5PO (BioGRID) [PMID 22939629]; ATP6V1A (BioGRID) [PMID 31536960]; ATP6V1B2 (BioGRID) [PMID 31536960]; BCKDHA (BioGRID) [PMID 31536960]; BCKDHB (BioGRID) [PMID 31536960]; BIRC3 (BioGRID) [PMID 30948266]; BRD4 (BioGRID) [PMID 31239290]; BTRC (BioGRID) [PMID 37689310]; C11orf52 (BioGRID) [PMID 34079125]; C15orf48 (BioGRID) [PMID 27499296]; C1QBP (BioGRID) [PMID 26344197]; C9orf78 (BioGRID) [PMID 35241646]; CACNA1A (IntAct/BioGRID) [PMID 21078624]; CAD (BioGRID) [PMID 26344197]; CALR (BioGRID) [PMID 31536960]; CALR3 (BioGRID) [PMID 31056421]; CANX (BioGRID) [PMID 26344197, 31536960]; CCDC8 (BioGRID) [PMID 24711643]; CCNF (BioGRID) [PMID 36114006].
UQCRC2 interacts with CCT3 (BioGRID) [PMID 26344197]; CCT6A (BioGRID) [PMID 26344197]; CCT6B (BioGRID) [PMID 26344197]; CCT7 (BioGRID) [PMID 26344197]; CCT8 (BioGRID) [PMID 26344197]; CD177 (IntAct) [PMID 21193407]; CDC42 (BioGRID) [PMID 26344197, 31871319]; CFTR (IntAct/BioGRID) [PMID 26618866, 36012204]; CHD3 (BioGRID) [PMID 28977666]; CIAO1 (IntAct/BioGRID) [PMID 24981860]; CISD3 (BioGRID) [PMID 27499296]; CIT (BioGRID) [PMID 31586073]; CLN3 (BioGRID) [PMID 23464991]; CLTC (BioGRID) [PMID 26344197]; COA3 (BioGRID) [PMID 31536960]; COIL (BioGRID) [PMID 34079125]; COP1 (BioGRID) [PMID 37689310]; COPB1 (BioGRID) [PMID 26344197]; COQ9 (BioGRID) [PMID 27499296]; CORO1C (BioGRID) [PMID 31536960]; COX15 (IntAct/BioGRID) [PMID 29128334]; COX4I1 (IntAct/BioGRID) [PMID 26344197, 29568061, 31536960, 33961781]; COX5A (BioGRID) [PMID 31536960]; COX5B (IntAct/BioGRID) [PMID 30021884]; COX6B1 (BioGRID) [PMID 33961781].
UQCRC2 interacts with COX7A2 (BioGRID) [PMID 31536960]; COX7A2L (BioGRID) [PMID 31536960, 33961781]; COX7C (BioGRID) [PMID 31536960, 33961781]; CPT1A (BioGRID) [PMID 31536960]; CS (BioGRID) [PMID 34079125]; CTSD (BioGRID) [PMID 26344197]; CUL3 (BioGRID) [PMID 35563538]; CYB5R1 (BioGRID) [PMID 31536960]; CYB5R3 (BioGRID) [PMID 31536960]; CYC1 (BioGRID/HPRD) [PMID 15544925, 31536960]; CYP27A1 (BioGRID) [PMID 26344197]; DCAF12 (BioGRID) [PMID 37689310]; DDOST (BioGRID) [PMID 26344197]; DDRGK1 (BioGRID) [PMID 32807901]; DDX39B (BioGRID) [PMID 26344197]; DKC1 (BioGRID) [PMID 26344197]; DLD (BioGRID) [PMID 22939629]; DLST (IntAct/BioGRID) [PMID 29128334]; DNAJB14 (BioGRID) [PMID 33957083]; DNM1L (IntAct) [PMID 30914652]; DUSP21 (BioGRID) [PMID 27432908]; EEF2 (BioGRID) [PMID 31536960]; EGFR (BioGRID) [PMID 24797263]; EGLN3 (BioGRID) [PMID 26972000]; EHD4 (BioGRID) [PMID 26344197].
UQCRC2 interacts with EMC1 (BioGRID) [PMID 27342126]; EMC2 (BioGRID) [PMID 27342126, 31536960]; EMC4 (BioGRID) [PMID 31536960]; EMC8 (BioGRID) [PMID 31536960]; EP300 (BioGRID) [PMID 33742100]; ESR1 (IntAct/BioGRID) [PMID 31527615]; ESR2 (BioGRID) [PMID 29509190]; ETFA (BioGRID) [PMID 26344197]; EZH2 (BioGRID) [PMID 36517590]; FAF2 (IntAct/BioGRID) [PMID 22119785]; FANCD2 (BioGRID) [PMID 31180492]; FBP1 (BioGRID) [PMID 32041737]; FBXO6 (BioGRID) [PMID 22268729]; FBXW7 (BioGRID) [PMID 33658012]; FHIP1A (IntAct) [PMID 34882091]; FKBP10 (BioGRID) [PMID 31536960]; FKBP8 (BioGRID) [PMID 22939629]; FNDC3A (BioGRID) [PMID 32963011]; GANAB (BioGRID) [PMID 26344197]; GLS (BioGRID) [PMID 31536960]; GNB2 (BioGRID) [PMID 37689310]; GOLT1B (IntAct/BioGRID) [PMID 26496610]; HADHA (BioGRID) [PMID 31536960]; HADHB (BioGRID) [PMID 26344197, 31536960]; HDAC5 (BioGRID) [PMID 21081666].
UQCRC2 interacts with HDLBP (BioGRID) [PMID 36244648]; HK1 (BioGRID) [PMID 31536960]; HLA-B (IntAct) [PMID 17353931]; HMOX2 (BioGRID) [PMID 31536960]; HNF1A (BIND) [PMID 14988562]; HNF4A (BIND) [PMID 14988562]; HNRNPA3 (BioGRID) [PMID 26344197]; HNRNPK (BioGRID) [PMID 26344197]; HNRNPM (BioGRID) [PMID 26344197]; HSD17B12 (BioGRID) [PMID 26344197]; HSF1 (BioGRID) [PMID 36339263]; HSP90AA1 (BioGRID) [PMID 26344197]; HSP90AB1 (BioGRID) [PMID 26344197]; HSP90B1 (BioGRID) [PMID 26344197, 31536960]; HSPB1 (BioGRID) [PMID 30669930]; HSPD1 (BioGRID) [PMID 31536960]; HTT (IntAct) [PMID 17500595]; HUWE1 (IntAct/BioGRID) [PMID 26496610]; IDE (BioGRID) [PMID 26344197]; IDH3A (BioGRID) [PMID 26344197]; IFITM3 (IntAct/BioGRID) [PMID 30833792]; IMMT (BioGRID) [PMID 31536960]; INSIG2 (BioGRID) [PMID 32322062]; IPO5 (BioGRID) [PMID 26344197]; JUN (IntAct) [PMID 25609649].
UQCRC2 interacts with KAT6A (BioGRID) [PMID 36180891]; KCND3 (BioGRID) [PMID 17725712]; KDF1 (BioGRID) [PMID 32239614]; KLF16 (IntAct/BioGRID) [PMID 35140242]; KPNA4 (BioGRID) [PMID 26344197]; LACTB (BioGRID) [PMID 31536960]; LAMTOR2 (BioGRID) [PMID 31536960]; LAP3 (BioGRID) [PMID 33961781]; LGALS9 (BioGRID) [PMID 31995728]; LHX5 (IntAct) [PMID 32814053]; LMAN1 (BioGRID) [PMID 26344197]; LONP1 (BioGRID) [PMID 31536960]; LOXL2 (BioGRID) [PMID 31409639]; LRPPRC (BioGRID) [PMID 31536960]; LRRC59 (BioGRID) [PMID 31536960]; LRRK2 (IntAct) [PMID 31046837]; MAD2L2 (BioGRID) [PMID 30154076]; MAP1B (BioGRID) [PMID 35777956]; MAPKAPK5 (IntAct/BioGRID) [PMID 32707033]; MAPT (IntAct) [PMID 35063084]; MAX (BIND) [PMID 12808131]; MCCC1 (BioGRID) [PMID 33961781]; MGST1 (BioGRID) [PMID 31536960]; MGST3 (BioGRID) [PMID 31536960]; MLF2 (IntAct) [PMID 25036637].
UQCRC2 interacts with MMGT1 (BioGRID) [PMID 27342126]; MOSPD2 (IntAct) [PMID 29858488]; MRPL37 (BioGRID) [PMID 26344197]; MRPL58 (IntAct/BioGRID) [PMID 20186120]; MT-CO2 (BioGRID) [PMID 26344197]; MT-CYB (BioGRID) [PMID 33961781]; MTCH2 (BioGRID) [PMID 26344197, 31536960]; MTX1 (BioGRID) [PMID 31536960]; MYC (BIND/BioGRID) [PMID 12808131, 29467282, 36424410]; MYCN (BioGRID) [PMID 35013218]; MYL12A (BioGRID) [PMID 31536960]; NBR1 (BioGRID) [PMID 33545068]; NCAPD3 (IntAct) [PMID 29028794]; NCF1 (IntAct/BioGRID) [PMID 30833792]; NCL (BioGRID) [PMID 22939629]; NDUFA12 (BioGRID) [PMID 26344197]; NDUFA4 (BioGRID) [PMID 27499296, 31536960]; NDUFA5 (BioGRID) [PMID 31536960]; NDUFA8 (BioGRID) [PMID 31536960]; NDUFA9 (BioGRID) [PMID 26344197, 31536960]; NDUFB10 (BioGRID) [PMID 31536960]; NDUFB5 (BioGRID) [PMID 26344197]; NDUFB7 (BioGRID) [PMID 26344197]; NDUFB8 (BioGRID) [PMID 26344197, 31536960]; NDUFB9 (BioGRID) [PMID 31536960].
UQCRC2 interacts with NDUFS1 (BioGRID) [PMID 26344197, 31536960]; NDUFS2 (BioGRID) [PMID 31536960]; NDUFS3 (BioGRID) [PMID 26344197, 27499296, 31536960]; NDUFS4 (BioGRID) [PMID 26344197]; NDUFS5 (BioGRID) [PMID 31536960]; NDUFS7 (BioGRID) [PMID 31536960]; NDUFS8 (BioGRID) [PMID 26344197, 31536960]; NDUFV1 (BioGRID) [PMID 31536960]; NEK4 (IntAct) [PMID 25798074]; NFATC2 (BioGRID) [PMID 27637333]; NFKB1 (IntAct) [PMID 25609649]; NIPSNAP1 (BioGRID) [PMID 31536960]; NNT (BioGRID) [PMID 31536960]; NR2C2 (BioGRID) [PMID 30463901]; NTRK1 (BioGRID) [PMID 25921289]; OCIAD1 (BioGRID) [PMID 29937147]; OGDH (BioGRID) [PMID 31536960]; OPTN (BioGRID) [PMID 33545068]; OTUB1 (IntAct) [PMID 26752685]; P4HA1 (BioGRID) [PMID 31536960]; P4HB (BioGRID) [PMID 26344197, 31536960]; PC (BioGRID) [PMID 26344197]; PCCB (BioGRID) [PMID 31536960]; PCNA (IntAct) [PMID 26030842]; PDHA1 (IntAct/BioGRID) [PMID 29128334, 31536960, 34079125].
UQCRC2 interacts with PDHB (BioGRID) [PMID 31536960]; PDPK1 (IntAct/BioGRID) [PMID 31980649]; PEX3 (BioGRID) [PMID 34079125]; PHB1 (BioGRID) [PMID 22939629, 31536960]; PHB2 (BioGRID) [PMID 31536960]; PIK3R1 (BioGRID) [PMID 26839216]; PINK1 (BioGRID) [PMID 31300519]; PJA2 (BioGRID) [PMID 35918402]; PLEKHA4 (BioGRID) [PMID 31091453]; PMPCB (BioGRID) [PMID 32877691]; PON2 (BioGRID) [PMID 31536960]; POR (BioGRID) [PMID 31536960]; PPM1E (IntAct/BioGRID) [PMID 27880917]; PPP2R1A (BioGRID) [PMID 26344197]; PRC1 (BioGRID) [PMID 31586073]; PRDX3 (BioGRID) [PMID 31536960]; PRKCSH (BioGRID) [PMID 26344197]; PRKCZ (IntAct/BioGRID) [PMID 32707033]; PRKN (BioGRID) [PMID 35256949, 35509820]; PSMB10 (BioGRID) [PMID 35271311]; PSMC1 (BioGRID) [PMID 26344197]; PSMC5 (BioGRID) [PMID 26344197]; PTGES2 (BioGRID) [PMID 31536960, 33961781]; PTPMT1 (BioGRID) [PMID 27499296]; PTPRN2 (BioGRID) [PMID 28675297].
UQCRC2 interacts with RAB10 (BioGRID) [PMID 26344197]; RAB1A (BioGRID) [PMID 26344197, 31536960]; RAB1B (BioGRID) [PMID 26344197]; RAB35 (BioGRID) [PMID 34079125]; RAB5A (BioGRID) [PMID 26344197]; RAB5B (BioGRID) [PMID 26344197]; RAB5C (BioGRID) [PMID 26344197]; RAB5IF (BioGRID) [PMID 31536960]; RAB6B (BioGRID) [PMID 26344197]; RAB7A (BioGRID) [PMID 31536960]; RAF1 (IntAct/BioGRID) [PMID 36244648, 37045861]; RANBP2 (BioGRID) [PMID 26344197]; RAP1A (BioGRID) [PMID 26344197]; RAP1B (BioGRID) [PMID 26344197]; RBM39 (BioGRID) [PMID 28302793]; RBX1 (BioGRID) [PMID 30349055]; RCN2 (BioGRID) [PMID 31536960]; RECQL4 (BioGRID) [PMID 29229926]; RHOA (BioGRID) [PMID 31871319]; RHOB (BioGRID) [PMID 34079125]; RHOF (BioGRID) [PMID 31871319]; RHOJ (BioGRID) [PMID 31871319]; RIPK4 (IntAct/BioGRID) [PMID 26972000]; RND2 (BioGRID) [PMID 31871319]; RNF113A (BioGRID) [PMID 35819319].
UQCRC2 interacts with RNH1 (IntAct) [PMID 21276451]; RPN1 (BioGRID) [PMID 26344197]; RPN2 (BioGRID) [PMID 26344197]; RPSA (BioGRID) [PMID 26344197]; RTN4 (BIND/BioGRID/HPRD) [PMID 12067236]; RYBP (IntAct/BioGRID) [PMID 34316702]; SCCPDH (BioGRID) [PMID 31536960]; SCD (BioGRID) [PMID 26344197]; SCD5 (BioGRID) [PMID 26344197]; SCO1 (IntAct/BioGRID) [PMID 29568061]; SDHA (IntAct/BioGRID) [PMID 29128334]; SDHB (BioGRID) [PMID 26344197]; SEC61A1 (BioGRID) [PMID 26344197]; SFPQ (BioGRID) [PMID 26344197]; SFXN1 (BioGRID) [PMID 31536960]; SIRT7 (BioGRID) [PMID 22586326]; SKI (BioGRID) [PMID 25670202]; SLAMF1 (BioGRID) [PMID 26186194, 33961781]; SLC16A11 (IntAct) [PMID 28666119]; SLC25A24 (BioGRID) [PMID 31536960]; SLC25A28 (IntAct/BioGRID) [PMID 30833792]; SLX1A (IntAct/BioGRID) [PMID 19596235]; SLX1B (IntAct/BioGRID) [PMID 19596235]; SMU1 (BioGRID) [PMID 37689310]; SNAI1 (BioGRID) [PMID 29331416].
UQCRC2 interacts with SNCA (BioGRID) [PMID 18614564]; SNW1 (IntAct) [PMID 32814053]; SOAT1 (IntAct/BioGRID) [PMID 29128334]; SPRTN (BioGRID) [PMID 33567341]; SQOR (BioGRID) [PMID 31536960]; SRSF5 (BioGRID) [PMID 22939629]; SSR1 (BioGRID) [PMID 26344197]; SSR2 (BioGRID) [PMID 26344197]; SSR3 (BioGRID) [PMID 26344197]; SSR4 (BioGRID) [PMID 26344197]; STAU1 (BioGRID) [PMID 36232890]; STOM (IntAct/BioGRID) [PMID 27173435]; TAF1 (BIND) [PMID 12808131]; TARDBP (BioGRID) [PMID 29715546]; TCF3 (BioGRID) [PMID 22354994]; TCP1 (BioGRID) [PMID 26344197]; TECR (BioGRID) [PMID 26344197]; TEX101 (IntAct/BioGRID) [PMID 30097533]; TIPARP (BioGRID) [PMID 35439318]; TMCO1 (BioGRID) [PMID 26344197]; TMEM41B (BioGRID) [PMID 30352685]; TOMM22 (BioGRID) [PMID 26344197, 31536960]; TOMM5 (BioGRID) [PMID 31536960]; TOMM6 (BioGRID) [PMID 31536960]; TPM2 (BioGRID) [PMID 26344197].
UQCRC2 interacts with TPM3 (BioGRID) [PMID 26344197]; TPP1 (BioGRID) [PMID 31536960]; TRIM28 (BioGRID) [PMID 29955894]; TRIM67 (BioGRID) [PMID 36215168]; TUFM (BioGRID) [PMID 26344197, 31536960]; UBE2A (BioGRID) [PMID 28031328]; UBR5 (BioGRID) [PMID 26344197]; UFL1 (BioGRID) [PMID 32807901]; UQCR10 (IntAct/BioGRID) [PMID 19688755, 33961781]; UQCRB (IntAct/BioGRID) [PMID 19688755, 26186194, 28514442, 33961781]; UQCRC1 (IntAct/BioGRID/HPRD) [PMID 11073949, 15544925, 17353931, 19688755, 31536960, 33961781]; UQCRFS1 (IntAct) [PMID 19688755]; UQCRH (IntAct/BioGRID/HPRD) [PMID 15544925, 28514442, 31536960, 33961781]; UQCRQ (IntAct/BioGRID/HPRD) [PMID 15544925, 19688755, 26344197, 28514442, 31536960, 33961781]; USP11 (BioGRID) [PMID 36490346]; VAPA (BioGRID) [PMID 26344197]; VAPB (BioGRID) [PMID 26344197]; VCP (BioGRID) [PMID 31536960, 35562734]; VDAC1 (IntAct/BioGRID) [PMID 26344197, 29128334, 31536960]; VDAC2 (BioGRID) [PMID 26344197, 31536960]; VDAC3 (BioGRID) [PMID 31536960]; VIRMA (BioGRID) [PMID 29507755]; WDR5 (BioGRID) [PMID 33022573]; YAP1 (BioGRID) [PMID 25796446]; ZDHHC5 (IntAct) [PMID 31402609].
UQCRC2 interacts with ZNF326 (BioGRID) [PMID 22939629]; ZNF598 (BioGRID) [PMID 28685749]; ZNF746 (BioGRID) [PMID 25315684]; ZNF782 (BioGRID) [PMID 31536960]; ZRANB1 (BioGRID) [PMID 35944360].
UQCRC2 is affected by Fe2S2 iron-sulfur cluster (IntAct) [PMID 10066163, 14681455, 16937356, 28844695].
UQCRC2 is in a complex with CYC1 (IntAct) [PMID 10066163, 14681455, 16937356, 28844695]; MT-CYB (IntAct) [PMID 10066163, 14681455, 16937356, 28844695]; UQCR10 (IntAct) [PMID 10066163, 14681455, 16937356, 28844695]; UQCR11 (IntAct) [PMID 10066163, 14681455, 16937356, 28844695]; UQCRB (IntAct) [PMID 10066163, 14681455, 16937356, 28844695]; UQCRC1 (IntAct) [PMID 10066163, 14681455, 16937356, 28844695]; UQCRH (IntAct) [PMID 10066163, 14681455, 16937356, 28844695]; UQCRQ (IntAct) [PMID 10066163, 14681455, 16937356, 28844695].